Factor: RARA (retinoic acid receptor alpha) (part 8 of 8)
Species: Homo sapiens
Database: GTRD 20.06
Method: at least one ChIP-seq meta-cluster of the factor in the promoter, -1000 to +100 bp from the transcription start site

Bound genes, continued:
SRA1, SRARP, SRBD1, SRC, SRCAP, SRCAP-AS1, SRCIN1, SRD5A1, SRD5A3, SRD5A3-AS1, SREBF1, SREBF2, SREK1, SREK1IP1, SRF, SRFBP1, SRGAP1, SRGAP2, SRGAP2B, SRGAP2C, SRGAP3, SRGN, SRI, SRM, SRP14,
SRP14-DT, SRP19, SRP54, SRP68, SRP72, SRP72P2, SRP9, SRPK1, SRPK2, SRPK2P1, SRPRA, SRPRB, SRR, SRRD, SRRM1, SRRM2, SRRM2-AS1, SRRM3, SRRM5, SRRT, SRSF1, SRSF10, SRSF11, SRSF12, SRSF2,
SRSF3, SRSF4, SRSF5, SRSF6, SRSF7, SRSF9, SRXN1, SS18, SS18L1, SS18L2, SSB, SSBP1, SSBP2, SSBP3, SSBP4, SSC4D, SSC5D, SSH1, SSH2, SSH3, SSNA1, SSPN, SSPOP, SSR1, SSR3,
SSR4, SSR4P1, SSRP1, SST, SSTR3, SSTR5, SSTR5-AS1, SSU72, SSU72-AS1, SSUH2, SSX2IP, ST13, ST13P4, ST14, ST18, ST20, ST20-MTHFS, ST3GAL1, ST3GAL2, ST3GAL3, ST3GAL4, ST3GAL5, ST3GAL6, ST6GAL1, ST6GALNAC2,
ST6GALNAC3, ST6GALNAC4, ST6GALNAC5, ST6GALNAC6, ST7-AS2, ST7-OT4, ST7L, ST8SIA1, ST8SIA4, ST8SIA5-DT, ST8SIA6, STAB1, STAB2, STAC, STAC3, STAG1, STAG1-DT, STAG2, STAG3, STAG3L3, STAG3L4, STAG3L5P, STAM, STAM-DT, STAM2,
STAMBP, STAMBPL1, STAP2, STAR, STARD10, STARD13-AS, STARD3, STARD3NL, STARD4, STARD4-AS1, STARD5, STARD6, STARD7, STARD8, STARD9, STAT1, STAT2, STAT3, STAT4, STAT4-AS1, STAT5A, STAT5B, STAT6, STAU1, STAU2,
STAU2-AS1, STBD1, STC1, STC2, STEAP1, STEAP2, STEAP3, STEAP4, STEEP1, STIL, STIM1, STIM1-AS1, STIM2, STIM2-AS1, STIMATE, STIMATE-MUSTN1, STING1, STIP1, STK10, STK11, STK11IP, STK16, STK17A, STK17B, STK24,
STK25, STK26, STK3, STK31, STK32B, STK32C, STK33, STK35, STK36, STK38, STK38L, STK4, STK4-DT, STK40, STKLD1, STMN1, STMN3, STMP1, STN1, STOM, STOML1, STOML2, STON2, STOX1, STOX2,
STPG1, STPG2, STPG3, STPG3-AS1, STPG4, STRA6, STRA8, STRADA, STRADB, STRAP, STRBP, STRIP1, STRIP2, STRN, STRN3, STRN4, STT3A, STT3A-AS1, STT3B, STUB1, STUB1-DT, STUM, STX10, STX11, STX12,
STX16, STX16-NPEPL1, STX17, STX18, STX18-AS1, STX18P1, STX19, STX1A, STX3, STX4, STX5, STX5-DT, STX6, STX7, STX8, STXBP1, STXBP2, STXBP3, STXBP4, STXBP5, STXBP5-AS1, STXBP5L, STYK1, STYX, STYXL1,
STYXL2, SUB1, SUCLA2, SUCLA2-AS1, SUCLG1, SUCLG2, SUCLG2-DT, SUCNR1, SUCO, SUDS3, SUFU, SUGCT, SUGP1, SUGP2, SUGT1, SUGT1-DT, SUGT1P1, SUGT1P3, SUGT1P4-STRA6LP, SUGT1P4-STRA6LP-CCDC180, SULF1, SULF2, SULT1A1, SULT1A2, SULT1B1,
SULT1C2, SULT1E1, SULT2A1, SULT6B1, SUMF2, SUMO1, SUMO2, SUMO3, SUN1, SUN2, SUN3, SUOX, SUPT16H, SUPT20H, SUPT3H, SUPT4H1, SUPT5H, SUPT6H, SUPT7L, SUPV3L1, SURF1, SURF2, SURF4, SURF6, SUSD1,
SUSD2, SUSD3, SUSD4, SUSD5, SUSD6, SUV39H1, SUV39H2, SUZ12, SV2B, SV2C, SVBP, SVIL, SVIL-AS1, SVIP, SVOP, SWAP70, SWI5, SWSAP1, SWT1, SYAP1, SYBU, SYCE1, SYCE1L, SYCE2, SYCE3,
SYCP3, SYDE1, SYDE2, SYF2, SYK, SYMPK, SYN1, SYN2, SYN3, SYNCRIP, SYNCRIPP1, SYNDIG1L, SYNE1, SYNE1-AS1, SYNE3-AS1, SYNE4, SYNGAP1, SYNGR1, SYNGR2, SYNGR3, SYNGR4, SYNJ1, SYNJ2, SYNJ2BP, SYNJ2BP-COX16,
SYNPO, SYNPO2L-AS1, SYNRG, SYP, SYPL1, SYS1, SYS1-DBNDD2, SYT1, SYT10, SYT12, SYT14, SYT16, SYT17, SYT3, SYT4, SYT5, SYT6, SYT7, SYT8, SYT9-AS1, SYTL1, SYTL2, SYTL3, SYVN1, SZRD1,
SZT2, TAB1, TAB2, TAB3, TACC1, TACC2, TACC3, TACO1, TACR1, TACR1-AS1, TADA1, TADA2A, TADA2B, TADA3, TAF1, TAF10, TAF11, TAF12, TAF13, TAF15, TAF1A, TAF1A-AS1, TAF1B, TAF1C, TAF1D,
TAF2, TAF3, TAF4, TAF4B, TAF5, TAF5L, TAF5LP1, TAF6, TAF6L, TAF7, TAF8, TAF9, TAF9B, TAFA2, TAFA4, TAFA5, TAFAZZIN, TAGAP, TAGAP-AS1, TAGLN2, TAGLN3, TAL1, TALDO1, TAMALIN, TAMM41,
TANAR, TANC1, TANGO2, TANGO6, TANK, TAOK1, TAOK2, TAOK3, TAP1, TAP2, TAPBP, TAPBPL, TAPT1, TAPT1-AS1, TARBP1, TARBP2, TARDBP, TARID, TARS1, TARS2, TARS3, TAS1R1, TAS2R19, TAS2R7, TASOR,
TASOR2, TASP1, TAT-AS1, TATDN1, TATDN2, TATDN3, TAX1BP1, TAX1BP1-AS1, TAX1BP3, TBATA, TBC1D1, TBC1D10A, TBC1D10B, TBC1D10C, TBC1D12, TBC1D13, TBC1D14, TBC1D15, TBC1D16, TBC1D17, TBC1D19, TBC1D2, TBC1D20, TBC1D22A, TBC1D22B,
TBC1D23, TBC1D24, TBC1D25, TBC1D28, TBC1D2B, TBC1D30, TBC1D31, TBC1D32, TBC1D3P1-DHX40P1, TBC1D4, TBC1D5, TBC1D8, TBC1D8-AS1, TBC1D8B, TBC1D9, TBC1D9-AS1, TBC1D9B, TBCA, TBCB, TBCC, TBCCD1, TBCD, TBCEL, TBCK, TBILA,
TBK1, TBKBP1, TBL1X, TBL1XR1, TBL2, TBL3, TBP, TBPL1, TBR1, TBX1, TBX10, TBX15, TBX18, TBX2, TBX21, TBX3, TBX4, TBX5, TBX6, TBXA2R, TBXAS1, TC2N, TCAF1, TCAIM, TCAM1P,
TCAP, TCEA1, TCEA2, TCEA3, TCEAL8, TCEANC, TCEANC2, TCERG1, TCERG1L, TCF12, TCF19, TCF25, TCF3, TCF4, TCF7, TCF7L1, TCF7L2, TCFL5, TCHP, TCIRG1, TCL1A, TCN2, TCOF1, TCP1, TCP11,
TCP11L1, TCP11L2, TCP1P3, TCTA, TCTN1, TCTN3, TDG, TDP1, TDP2, TDRD1, TDRD10, TDRD12, TDRD3, TDRD5, TDRD7, TDRG1, TDRKH, TDRKH-AS1, TDRP, TEAD1, TEAD2, TEAD3, TEAD4, TEC, TECPR1,
TECPR2, TECR, TEDC1, TEDC2, TEDC2-AS1, TEF, TEFM, TELO2, Telomerase-vert, TEN1, TEN1-CDK3, TENM3, TENM4, TENT2, TENT4A, TENT4B, TENT5A, TENT5B, TENT5C, TENT5C-DT, TEP1, TEPSIN, TERB1, TERC, TERF1,
TERF2, TERT, TES, TESC, TESK1, TESK2, TESMIN, TESPA1, TET1, TET2, TET3, TEX10, TEX14, TEX14BP, TEX15, TEX19, TEX2, TEX22, TEX26, TEX26-AS1, TEX261, TEX264, TEX28, TEX30, TEX38,
TEX48, TEX56P, TEX9, TF, TFAM, TFAP2A, TFAP2B, TFAP2C, TFAP2E-AS1, TFAP4, TFB1M, TFB2M, TFCP2, TFCP2L1, TFDP1, TFDP2, TFE3, TFEB, TFEC, TFF1, TFF3, TFG, TFIP11, TFIP11-DT, TFPI,
TFPI2, TFPT, TFR2, TFRC, TG, TGDS, TGFA, TGFA-IT1, TGFB1, TGFB1I1, TGFB2, TGFB3, TGFBI, TGFBR1, TGFBR2, TGFBR3, TGFBR3L, TGFBRAP1, TGIF1, TGIF2, TGIF2-RAB5IF, TGILR, TGM2, TGM5, TGOLN2,
TGS1, TH, TH2LCRR, THADA, THAP1, THAP10, THAP11, THAP12, THAP2, THAP3, THAP4, THAP5, THAP6, THAP7, THAP7-AS1, THAP8, THAP9, THAP9-AS1, THBD, THBS1, THBS2, THBS3, THBS3-AS1, THBS4, THBS4-AS1,
THEM4, THEM6, THEMIS2, THNSL1, THNSL2, THOC1, THOC2, THOC3, THOC5, THOC6, THOC7, THOP1, THRA, THRAP3, THRB, THSD4, THSD7A, THTPA, THUMPD1, THUMPD2, THUMPD3, THUMPD3-AS1, THYN1, TIA1, TIAL1,
TIAM2, TICAM1, TICAM2, TICRR, TIE1, TIFA, TIGAR, TIGD1, TIGD2, TIGD3, TIGD4, TIGD5, TIGD6, TIGD7, TIGIT, TILRLS, TIMCC, TIMELESS, TIMM10, TIMM10B, TIMM13, TIMM17A, TIMM17B, TIMM21, TIMM22,
TIMM23, TIMM23B, TIMM23B-AGAP6, TIMM29, TIMM44, TIMM50, TIMM8A, TIMM8B, TIMM9, TIMMDC1, TIMP1, TIMP2, TINAGL1, TINF2, TIPARP, TIPE1, TIPE2, TIPIN, TIPRL, TIRAP, TJAP1, TJP1, TJP2, TJP3, TK1,
TK2, TKFC, TKT, TLCD1, TLCD2, TLCD3A, TLCD3B, TLCD5, TLDC2, TLE1, TLE1-DT, TLE2, TLE3, TLE4, TLE5, TLE6, TLK1, TLK2, TLL2, TLN1, TLN2, TLNRD1, TLR1, TLR5, TLR9,
TLX1, TLX2, TLX3, TM2D1, TM2D2, TM2D3, TM4SF1, TM4SF1-AS1, TM4SF19, TM4SF19-AS1, TM4SF4, TM4SF5, TM6SF1, TM7SF2, TM7SF3, TM9SF1, TM9SF2, TM9SF3, TM9SF4, TMA16, TMA7, TMBIM1, TMBIM4, TMBIM6, TMC1,
TMC4, TMC5, TMC5-AS1, TMC6, TMC7, TMC8, TMCC1, TMCC1-DT, TMCC2, TMCC3, TMCO1, TMCO4, TMCO6, TMED1, TMED10, TMED2, TMED3, TMED4, TMED5, TMED7, TMED7-TICAM2, TMED8, TMED9, TMEFF1, TMEM101,
TMEM102, TMEM105, TMEM106A, TMEM106B, TMEM106C, TMEM107, TMEM108, TMEM109, TMEM109-DT, TMEM11, TMEM11-DT, TMEM115, TMEM116, TMEM117, TMEM120A, TMEM120B, TMEM121, TMEM121B, TMEM123, TMEM123-DT, TMEM126A, TMEM126B, TMEM127, TMEM128, TMEM129,
TMEM130, TMEM131, TMEM131L, TMEM132A, TMEM132B, TMEM132D, TMEM132E, TMEM132E-DT, TMEM134, TMEM135, TMEM138, TMEM140, TMEM141, TMEM143, TMEM144, TMEM145, TMEM147, TMEM147-AS1, TMEM14A, TMEM14B, TMEM14B-DT, TMEM14C, TMEM150A, TMEM150B, TMEM154,
TMEM158, TMEM160, TMEM161A, TMEM161B, TMEM161B-DT, TMEM163, TMEM164, TMEM165, TMEM167A, TMEM167B, TMEM167B-DT, TMEM168, TMEM169, TMEM17, TMEM170A, TMEM170B, TMEM171, TMEM175, TMEM176A, TMEM176B, TMEM177, TMEM178B, TMEM179, TMEM179B, TMEM18,
TMEM18-DT, TMEM181, TMEM182, TMEM183A, TMEM183AP2, TMEM183BP, TMEM184A, TMEM184B, TMEM185A, TMEM185B, TMEM186, TMEM187, TMEM191A, TMEM191C, TMEM192, TMEM198, TMEM198B, TMEM200A, TMEM200B, TMEM201, TMEM203, TMEM205, TMEM208, TMEM209, TMEM210,
TMEM212, TMEM214, TMEM215, TMEM216, TMEM217, TMEM218, TMEM219, TMEM220, TMEM220-AS1, TMEM221, TMEM222, TMEM223, TMEM225, TMEM229B, TMEM230, TMEM231, TMEM232, TMEM234, TMEM237, TMEM238, TMEM240, TMEM242, TMEM243, TMEM245, TMEM248,
TMEM25, TMEM250, TMEM253, TMEM254, TMEM255A, TMEM255B, TMEM256, TMEM258, TMEM259, TMEM260, TMEM263, TMEM263-DT, TMEM266, TMEM267, TMEM268, TMEM273, TMEM277P, TMEM30A-DT, TMEM33, TMEM35B, TMEM37, TMEM38A, TMEM38B, TMEM39A, TMEM39B,
TMEM41A, TMEM41B, TMEM42, TMEM43, TMEM44, TMEM45A, TMEM45B, TMEM50A, TMEM50B, TMEM51, TMEM51-AS1, TMEM52, TMEM53, TMEM54, TMEM59, TMEM59L, TMEM60, TMEM62, TMEM63A, TMEM63B, TMEM63C, TMEM64, TMEM65, TMEM67, TMEM68,
TMEM69, TMEM70, TMEM71, TMEM72, TMEM72-AS1, TMEM74B, TMEM79, TMEM80, TMEM82, TMEM86A, TMEM86B, TMEM87A, TMEM87B, TMEM88, TMEM89, TMEM8B, TMEM9, TMEM91, TMEM92, TMEM94, TMEM95, TMEM97, TMEM98, TMEM9B, TMF1,
TMIGD3, TMLHE, TMOD1, TMOD2, TMOD3, TMPO, TMPO-AS1, TMPOP2, TMPPE, TMPRSS11F, TMPRSS13, TMPRSS3, TMPRSS4, TMPRSS5, TMPRSS6, TMPRSS7, TMPRSS9, TMSB10, TMSB15B, TMSB4X, TMSB4XP4, TMT1A, TMT1B, TMTC1, TMTC2,
TMTC3, TMTC4, TMUB1, TMUB2, TMX1, TMX2, TMX2-CTNND1, TMX3, TMX4, TNC, TNF, TNFAIP1, TNFAIP2, TNFAIP3, TNFAIP8, TNFRSF10A, TNFRSF10A-DT, TNFRSF10B, TNFRSF10B-AS1, TNFRSF10C, TNFRSF10D, TNFRSF11A, TNFRSF11B, TNFRSF12A, TNFRSF14,
TNFRSF18, TNFRSF19, TNFRSF1A, TNFRSF1B, TNFRSF21, TNFRSF4, TNFRSF8, TNFRSF9, TNFSF10, TNFSF11, TNFSF12, TNFSF12-TNFSF13, TNFSF13, TNFSF13B, TNFSF14, TNFSF4, TNFSF9, TNIK, TNIP1, TNIP2, TNK1, TNK2, TNKS, TNKS2, TNKS2-DT,
TNNC1, TNNC2, TNNI1, TNNI2, TNNI3, TNNT1, TNNT3, TNP1, TNPO1, TNPO2, TNPO3, TNRC18, TNRC6A, TNRC6B, TNRC6C, TNRC6C-AS1, TNS1, TNS1-AS1, TNS2, TNS2-AS1, TNS3, TNS4, TOB1, TOB1-AS1, TOB2,
TOE1, TOGARAM1, TOGARAM2, TOLLIP, TOLLIP-DT, TOM1, TOM1L1, TOM1L2, TOMM20, TOMM20L, TOMM22, TOMM34, TOMM40, TOMM40L, TOMM5, TOMM6, TOMM7, TOMM70, TONSL, TOP1, TOP1MT, TOP2A, TOP2B, TOP3A, TOP3B,
TOP6BL, TOPBP1, TOR1A, TOR1AIP1, TOR1AIP2, TOR1B, TOR2A, TOR3A, TOR4A, TOX, TOX-DT, TOX2, TOX3, TOX4, TP53, TP53BP1, TP53BP2, TP53I11, TP53I13, TP53I3, TP53INP1, TP53INP2, TP53RK, TP53TG1, TP73,
TP73-AS2, TPBG, TPBGL, TPCN1, TPCN2, TPD52, TPD52L1, TPD52L2, TPGS1, TPGS2, TPH2, TPI1, TPI1P2, TPK1, TPM1, TPM2, TPM3, TPM3P9, TPM4, TPMT, TPO, TPP1, TPP2, TPPP, TPPP2,
TPPP3, TPR, TPRA1, TPRG1, TPRG1L, TPRKB, TPRN, TPRXL, TPSAB1, TPSD1, TPST1, TPST2, TPST2P1, TPT1, TPTE2-AS1, TPX2, TRA2A, TRA2B, TRABD, TRABD-AS1, TRABD2B, TRADD, TRAF1, TRAF2, TRAF3,
TRAF3IP2, TRAF3IP2-AS1, TRAF3IP3, TRAF4, TRAF6, TRAF7, TRAFD1, TRAIP, TRAJ13, TRAJ14, TRAJ29, TRAJ7, TRAK1, TRAK2, TRAM1, TRAM2, TRAM2-AS1, TRAP1, TRAPPC1, TRAPPC10, TRAPPC11, TRAPPC12, TRAPPC13, TRAPPC14, TRAPPC2,
TRAPPC2B, TRAPPC2L, TRAPPC3, TRAPPC4, TRAPPC5, TRAPPC6A, TRAPPC6B, TRAPPC8, TRAPPC9, TRAV6, TRAV8-3, TRBJ2-3, TRBJ2-4, TRBJ2-5, TRBJ2-6, TRBJ2-7, TRBV11-3, TRBV12-1, TRBV13, TRBV27, TRBV6-1, TRBV6-3, TRBV6-4, TRBV6-6, TRBV7-2,
TRBV7-3, TRCG1P, TRCR1, TRD-AS1, TRDD3, TRDMT1, TREH, TREM1, TREML2, TRERF1, TREX1, TREX2, TRG-AS1, TRGJP, TRGV1, TRGV3, TRGV4, TRGV5, TRGV5P, TRGV7, TRH, TRHDE, TRIAP1, TRIB1, TRIB2,
TRIB3, TRIM11, TRIM13, TRIM14, TRIM15, TRIM2, TRIM21, TRIM22, TRIM23, TRIM24, TRIM25, TRIM26, TRIM26BP, TRIM27, TRIM28, TRIM29, TRIM3, TRIM31, TRIM32, TRIM33, TRIM34, TRIM35, TRIM36, TRIM37, TRIM38,
TRIM39, TRIM4, TRIM40, TRIM41, TRIM44, TRIM45, TRIM46, TRIM47, TRIM50, TRIM52, TRIM56, TRIM58, TRIM59, TRIM59-IFT80, TRIM62, TRIM65, TRIM67, TRIM68, TRIM69, TRIM7, TRIM71, TRIM74, TRIM8, TRIM9, TRIML2,
TRIO, TRIOBP, TRIP10, TRIP11, TRIP12, TRIP13, TRIP4, TRIP6, TRIQK, TRIR, TRIT1, TRMO, TRMT1, TRMT10A, TRMT10B, TRMT10C, TRMT11, TRMT112, TRMT13, TRMT1L, TRMT2A, TRMT2B, TRMT44, TRMT5, TRMT6,
TRMT61A, TRMT61B, TRMU, TRNAU1AP, TRNP1, TRNT1, TROAP, TRPA1, TRPC1, TRPC2, TRPC4AP, TRPC7, TRPM1, TRPM2, TRPM4, TRPM7, TRPT1, TRPV2, TRPV3, TRRAP, TRUB1, TRUB2, TSACC, TSC1, TSC2,
TSC22D1, TSC22D1-AS1, TSC22D2, TSC22D3, TSC22D4, TSEN15, TSEN2, TSEN34, TSEN54, TSFM, TSG101, TSGA10, TSGA10IP, TSHR, TSHZ1, TSHZ2, TSHZ3, TSKU, TSKU-AS1, TSLIG1, TSLIG2, TSLIG3B, TSLIG3C, TSLP, TSN,
TSNARE1, TSNAX, TSNAX-DISC1, TSNAX-DT, TSNAXIP1, TSPAN1, TSPAN10, TSPAN11, TSPAN12, TSPAN13, TSPAN14, TSPAN15, TSPAN17, TSPAN18, TSPAN2, TSPAN3, TSPAN31, TSPAN32, TSPAN33, TSPAN4, TSPAN5, TSPAN7, TSPAN8, TSPAN9, TSPEAR-AS1,
TSPO, TSPOAP1, TSPOAP1-AS1, TSPY26P, TSPYL1, TSPYL2, TSPYL4, TSPYL5, TSR1, TSR2, TSR3, TSSC4, TSSK3, TSSK6, TST, TSTD1, TSTD2, TSTD3, TTBK1, TTBK2, TTC1, TTC12, TTC12-DT, TTC13, TTC14,
TTC14-DT, TTC16, TTC17, TTC19, TTC21A, TTC21B, TTC23, TTC23L, TTC23L-AS1, TTC27, TTC28, TTC28-AS1, TTC29, TTC3, TTC31, TTC32, TTC33, TTC34, TTC36-AS1, TTC38, TTC39A, TTC39A-AS1, TTC39B, TTC39C, TTC39C-AS1,
TTC4, TTC41P, TTC5, TTC6, TTC7A, TTC7B, TTC7B-AS1, TTC8, TTC9, TTC9-DT, TTC9C, TTF1, TTF2, TTI1, TTI2, TTK, TTL, TTLL1, TTLL1-AS1, TTLL10, TTLL11, TTLL12, TTLL13, TTLL3, TTLL4,
TTLL5, TTLL6, TTLL8, TTLL9, TTPAL, TTR, TTTY14, TTYH1, TTYH2, TTYH3, TUBA1A, TUBA1B, TUBA1C, TUBA3D, TUBA3FP, TUBA4A, TUBA4B, TUBA8, TUBB, TUBB2A, TUBB2B, TUBB3, TUBB4A, TUBB4B, TUBB8P3,
TUBB8P6, TUBD1, TUBE1, TUBG1, TUBG2, TUBGCP2, TUBGCP3, TUBGCP4, TUBGCP5, TUBGCP6, TUFM, TUFT1, TUG1, TULP1, TULP3, TULP4, TUNAR, TUSC2, TUT1, TUT4, TUT7, TVP23B, TVP23C, TVP23C-CDRT4, TWF1,
TWF2, TWF2-DT, TWNK, TWSG1, TWSG1-DT, TXK, TXLNA, TXLNB, TXLNG, TXLNGY, TXN, TXN2, TXNDC11, TXNDC12, TXNDC15, TXNDC16, TXNDC17, TXNDC5, TXNDC9, TXNIP, TXNL1, TXNL4A, TXNL4B, TXNRD1, TXNRD1-AS1,
TXNRD2, TXNRD3, TYK2, TYMP, TYMS, TYRO3, TYROBP, TYRP1, TYSND1, TYW1, TYW1B, TYW3, TYW5, TZMP1, U2AF1, U2AF1L4, U2AF2, U2SURP, U2SURP-AS1, U47924.2, U62317.1, U8, U91324.1, U91328.2, UACA,
UAP1, UAP1L1, UBA1, UBA2, UBA3, UBA5, UBA52, UBA6, UBA6-DT, UBA7, UBAC1, UBAC2, UBAC2-AS1, UBALD1, UBALD2, UBAP1, UBAP2, UBAP2L, UBASH3A, UBASH3B, UBB, UBC, UBE2A, UBE2B, UBE2C,
UBE2D1, UBE2D2, UBE2D3, UBE2D4, UBE2E1, UBE2E2, UBE2E2-DT, UBE2E3, UBE2F, UBE2F-SCLY, UBE2G1, UBE2G2, UBE2H, UBE2I, UBE2I-AS1, UBE2J1, UBE2J2, UBE2K, UBE2L3, UBE2L5, UBE2L6, UBE2M, UBE2N, UBE2O, UBE2Q1,
UBE2Q2, UBE2Q2P1, UBE2Q2P11, UBE2Q2P13, UBE2Q2P6, UBE2Q2P7, UBE2R2, UBE2S, UBE2T, UBE2V1, UBE2V1P4, UBE2V2, UBE2W, UBE2Z, UBE3A, UBE3B, UBE3C, UBE3D, UBE4A, UBE4B, UBFD1, UBIAD1, UBL3, UBL4A, UBL5,
UBL7, UBL7-DT, UBN1, UBN2, UBOX5, UBOX5-AS1, UBP1, UBQLN1, UBQLN1-AS1, UBQLN2, UBQLN4, UBR1, UBR2, UBR3, UBR4, UBR5, UBR7, UBTD1, UBTD2, UBTF, UBXN1, UBXN10, UBXN11, UBXN2A, UBXN2B,
UBXN4, UBXN6, UBXN7, UBXN7-AS1, UBXN8, UCA1, UCHL3, UCHL5, UCK1, UCK2, UCKL1, UCN2, UCP2, UEVLD, UFD1, UFD1-AS1, UFL1, UFM1, UFSP1, UFSP2, UGCG, UGDH, UGDH-AS1, UGGT1, UGGT2,
UGP2, UGT1A1, UGT1A4, UGT2A3, UGT2B11, UGT2B11-AS1, UGT2B4, UGT2B7, UGT3A1, UGT3A2, UGT8, UHMK1, UHRF1, UHRF2, UICLM, UIMC1, ULBP1, ULBP2, ULBP3, ULK1, ULK2, ULK3, ULK4, ULK4P2, UMAD1,
UMODL1, UMODL1-AS1, UMPS, UNC119, UNC119B, UNC13A, UNC13B, UNC13D, UNC45A, UNC50, UNC5A, UNC5C, UNC5CL, UNC5D, UNC79, UNC80, UNC93A, UNC93B1, UNG, UNK, UNKL, UNKL-AS1, UPB1, UPF1, UPF2,
UPF3A, UPF3B, UPK1A, UPK2, UPK3A, UPK3B, UPP1, UPP2, UPP2-IT1, UPRT, UQCC1, UQCC2, UQCC3, UQCC4, UQCC5, UQCC6, UQCR10, UQCR11, UQCRB, UQCRB-AS1, UQCRC1, UQCRC2, UQCRFS1-DT, UQCRH, UQCRQ,
URB1, URB2, URGCP, URGCP-MRPS24, URI1, URM1, UROC1, UROD, UROS, USB1, USE1, USF1, USF2, USF3, USH1C, USH1G, USHBP1, USO1, USP1, USP10, USP11, USP12, USP13, USP14, USP15,
USP16, USP18, USP19, USP2, USP2-AS1, USP20, USP21, USP22, USP24, USP25, USP27X, USP27X-DT, USP28, USP29, USP3, USP3-AS1, USP30, USP31, USP32, USP33, USP34, USP34-DT, USP35, USP36, USP37,
USP38, USP38-DT, USP39, USP4, USP40, USP42, USP43, USP44, USP45, USP46, USP46-DT, USP47, USP48, USP49, USP5, USP50, USP51, USP53, USP54, USP6NL, USP6NL-AS1, USP7, USP8, USP9X, USPL1,
UST, UTP11, UTP14A, UTP15, UTP18, UTP20, UTP23, UTP25, UTP3, UTP4, UTP6, UTRN, UTS2B, UVRAG, UVSSA, UXS1, UXT-AS1, VAC14, VAMP1, VAMP2, VAMP3, VAMP4, VAMP5, VAMP7, VAMP8,
VANGL1, VANGL2, VAPA, VAPB, VARS1, VARS2, VASH1, VASH2, VASN, VASP, VAT1, VAV1, VAV2, VAV3, VAX2, VBP1, VCAN, VCF1, VCF2, VCL, VCP, VCPIP1, VCPKMT, VDAC1, VDAC2,
VDAC3, VDR, VEGFA, VEGFB, VEGFD, VENTX, VEPH1, VESTAR, VEZF1, VEZT, VGF, VGLL2, VGLL3, VGLL4, VHL, VHRT, VIL1, VILL, VIM, VIM-AS1, VIP, VIPAS39, VIPR1, VIPR2, VIRMA,
VIRMA-DT, VKORC1, VKORC1L1, VLDLR, VLDLR-AS1, VMA12, VMA21, VMA22, VMAC, VMO1, VMP1, VN1R13P, VN1R40P, VNN2, VNN3P, VOPP1, VPS11, VPS13A, VPS13A-AS1, VPS13B, VPS13B-DT, VPS13C, VPS13D, VPS16, VPS18,
VPS25, VPS26A, VPS26B, VPS26C, VPS28, VPS29, VPS33A, VPS33B, VPS33B-DT, VPS35, VPS35L, VPS36, VPS37A, VPS37B, VPS37C, VPS37D, VPS39, VPS41, VPS45, VPS4A, VPS4B, VPS50, VPS51, VPS51P1, VPS51P14,
VPS52, VPS53, VPS54, VPS72, VPS8, VPS9D1, VPS9D1-AS1, VRK1, VRK2, VRK3, VRTN, VSIG10, VSIG10L, VSIG2, VSIR, VSNL1, VSTM2A, VSTM2B-DT, VSX1, VTA1, VTI1A, VTI1B, VTN, VTRNA1-1, VTRNA1-2,
VTRNA1-3, VWA1, VWA2, VWA3B, VWA5A, VWA5B2, VWA7, VWA8, VWA8-AS1, VWC2L, VWCE, VWDE, VXN, WAC, WAPL, WAPL-DT, WARS1, WARS1P1, WARS2, WARS2-AS1, WAS, WASF1, WASF2, WASF3, WASH2P,
WASH6P, WASHC2A, WASHC2C, WASHC2FP, WASHC3, WASHC4, WASHC5, WASL, WASL-DT, WBP1, WBP11, WBP2, WBP2NL, WBP4, WDCP, WDFY1, WDFY2, WDFY3, WDFY3-AS2, WDFY4, WDHD1, WDPCP, WDR1, WDR11, WDR11-DT,
WDR12, WDR13, WDR17, WDR18, WDR19, WDR20, WDR24, WDR25, WDR26, WDR27, WDR3, WDR31, WDR33, WDR35, WDR35-DT, WDR36, WDR37, WDR38, WDR4, WDR41, WDR43, WDR44, WDR45, WDR45B, WDR46,
WDR47, WDR48, WDR5, WDR53, WDR54, WDR55, WDR59, WDR5B, WDR5B-DT, WDR6, WDR62, WDR7, WDR7-OT1, WDR70, WDR70P1, WDR73, WDR74, WDR75, WDR76, WDR77, WDR81, WDR82, WDR83, WDR83OS, WDR86,
WDR86-AS1, WDR87, WDR89, WDR90, WDR91, WDR93, WDSUB1, WDTC1, WEE1, WEE2-AS1, WEE2P1, WFDC2, WFDC3, WFIKKN1, WHAMM, WHR1, WHRN, WHSC1L2P, WIF1, WIPF1, WIPF2, WIPF3, WIPI1, WIPI2, WIZ,
WLS, WNK1, WNK2, WNK4, WNT1, WNT10A, WNT10B, WNT11, WNT2B, WNT3, WNT5B, WNT7B, WNT9B, WRAP53, WRAP73, WRN, WRNIP1, WSB1, WSB2, WSCD1, WSCD2, WT1, WT1-AS, WTAP, WTAPP1,
WTIP, WWC1, WWC2, WWC2-AS1, WWC2-AS2, WWC3, WWOX, WWOX-AS2, WWP1, WWP1-AS1, WWP2, WWTR1, WWTR1-AS1, XAB2, XAF1, XBP1, XDH, XIAP, XK, XKR4, XKR4-AS1, XKR6, XKR7, XKR8, XKR9,
XKRX, XNDC1N, XPA, XPC, XPNPEP1, XPNPEP3, XPO1, XPO4, XPO5, XPO6, XPO7, XPOT, XPOTP1, XPR1, XRCC1, XRCC2, XRCC3, XRCC4, XRCC5, XRCC6, XRN1, XRN2, XRRA1, XTBD1, XXYLT1,
XXYLT1-AS1, XYLB, XYLT1, XYLT2, YAE1, YAE1-DT, YAF2, YAP1, YARS1, YARS2, YBEY, YBX1, YBX1P7, YBX2, YDJC, YEATS2, YEATS4, YES1, YIF1A, YIF1B, YIPF1, YIPF2, YIPF3, YIPF4, YIPF5,
YIPF6, YIPF7, YJU2, YJU2B, YKT6, YLPM1, YME1L1, YOD1, YPEL1, YPEL2, YPEL3, YPEL3-DT, YPEL5, YRDC, YTHDC1, YTHDC2, YTHDF1, YTHDF2, YTHDF3, YWHAB, YWHAE, YWHAEP7, YWHAG, YWHAH, YWHAH-AS1,
YWHAQ, YWHAQP7, YWHAZ, YY1, YY1AP1, Y_RNA, Z82244.2, Z83851.1, Z93241.1, Z93930.2, Z93930.3, Z94721.1, Z95114.4, Z95331.1, Z96074.1, Z97192.1, Z97353.2, Z97653.1, Z98752.4, Z98884.1, Z99572.1, Z99774.1, ZAP70, ZAR1L, ZBBX,
ZBED1, ZBED11, ZBED3, ZBED3-AS1, ZBED4, ZBED5, ZBED5-AS1, ZBED6, ZBED8, ZBED8L, ZBP1, ZBTB1, ZBTB10, ZBTB11, ZBTB11-AS1, ZBTB12, ZBTB14, ZBTB16, ZBTB17, ZBTB18, ZBTB2, ZBTB20, ZBTB20-AS1, ZBTB20-AS4, ZBTB20-AS5,
ZBTB21, ZBTB22, ZBTB24, ZBTB25, ZBTB26, ZBTB3, ZBTB33, ZBTB34, ZBTB35, ZBTB37, ZBTB38, ZBTB39, ZBTB4, ZBTB40, ZBTB41, ZBTB42, ZBTB43, ZBTB44, ZBTB44-DT, ZBTB45, ZBTB46, ZBTB47, ZBTB48, ZBTB49, ZBTB5,
ZBTB7A, ZBTB7B, ZBTB7C, ZBTB8A, ZBTB8B, ZBTB9, ZC2HC1A, ZC2HC1C, ZC3H10, ZC3H11A, ZC3H12A, ZC3H12C, ZC3H12D, ZC3H13, ZC3H14, ZC3H15, ZC3H18, ZC3H3, ZC3H4, ZC3H6, ZC3H7A, ZC3H7B, ZC3H8, ZC3HAV1, ZC3HC1,
ZC4H2, ZCCHC10, ZCCHC14, ZCCHC17, ZCCHC18, ZCCHC2, ZCCHC24, ZCCHC4, ZCCHC7, ZCCHC8, ZCCHC9, ZCRB1, ZCWPW1, ZCWPW2, ZDHHC1, ZDHHC11, ZDHHC12, ZDHHC13, ZDHHC14, ZDHHC16, ZDHHC17, ZDHHC18, ZDHHC1P1, ZDHHC2, ZDHHC20,
ZDHHC21, ZDHHC22, ZDHHC23, ZDHHC24, ZDHHC3, ZDHHC4, ZDHHC5, ZDHHC6, ZDHHC7, ZDHHC8, ZDHHC8BP, ZDHHC9, ZEB2, ZEB2-AS1, ZER1, ZFAND1, ZFAND2A, ZFAND2A-DT, ZFAND2B, ZFAND3, ZFAND3-DT, ZFAND4, ZFAND5, ZFAND6, ZFAS1,
ZFAT, ZFC3H1, ZFHX2, ZFHX3, ZFHX3-AS1, ZFHX4, ZFP1, ZFP14, ZFP2, ZFP3-DT, ZFP30, ZFP36, ZFP36L1, ZFP36L2, ZFP41, ZFP57, ZFP62, ZFP64, ZFP69, ZFP69B, ZFP82, ZFP90, ZFP91, ZFPL1, ZFPM1,
ZFPM1-AS1, ZFR, ZFR2, ZFTA, ZFTRAF1, ZFX, ZFX-AS1, ZFY, ZFYVE1, ZFYVE16, ZFYVE19, ZFYVE21, ZFYVE26, ZFYVE27, ZFYVE28, ZFYVE9, ZG16B, ZGLP1, ZGPAT, ZGRF1, ZHX1, ZHX1-C8orf76, ZHX2, ZHX3, ZIC1,
ZIC2, ZIC4, ZIM2-AS1, ZKSCAN1, ZKSCAN2, ZKSCAN2-DT, ZKSCAN3, ZKSCAN4, ZKSCAN5, ZKSCAN8, ZMAT1, ZMAT2, ZMAT3, ZMAT5, ZMIZ1, ZMIZ1-AS1, ZMIZ2, ZMPSTE24, ZMYM1, ZMYM2, ZMYM3, ZMYM4, ZMYM5, ZMYM6, ZMYND11,
ZMYND12, ZMYND15, ZMYND19, ZMYND8, ZNF10, ZNF100, ZNF101, ZNF106, ZNF114, ZNF12, ZNF121, ZNF124, ZNF133, ZNF134, ZNF136, ZNF138, ZNF140, ZNF141, ZNF142, ZNF143, ZNF143-AS1, ZNF146, ZNF148, ZNF155, ZNF16,
ZNF160, ZNF165, ZNF169, ZNF174, ZNF18, ZNF180, ZNF181, ZNF182, ZNF184, ZNF185, ZNF189, ZNF19, ZNF195, ZNF2, ZNF20, ZNF200, ZNF202, ZNF205, ZNF207, ZNF211, ZNF212, ZNF213, ZNF213-AS1, ZNF217, ZNF219,
ZNF22, ZNF22-AS1, ZNF224, ZNF225, ZNF225-AS1, ZNF227, ZNF23, ZNF230, ZNF230-DT, ZNF232, ZNF232-AS1, ZNF235, ZNF236, ZNF236-DT, ZNF239, ZNF24, ZNF248, ZNF25, ZNF25-DT, ZNF250, ZNF251, ZNF252P, ZNF252P-AS1, ZNF26, ZNF260,
ZNF263, ZNF266, ZNF267, ZNF268, ZNF271P, ZNF273, ZNF274, ZNF276, ZNF277, ZNF28, ZNF280B, ZNF280C, ZNF280D, ZNF281, ZNF282, ZNF283, ZNF285, ZNF286A, ZNF292, ZNF295-AS1, ZNF296, ZNF3, ZNF30, ZNF300, ZNF302,
ZNF311, ZNF316, ZNF317, ZNF318, ZNF319, ZNF32, ZNF321P, ZNF322, ZNF324, ZNF324B, ZNF326, ZNF331, ZNF333, ZNF335, ZNF337, ZNF337-AS1, ZNF33B, ZNF34, ZNF341, ZNF341-AS1, ZNF343, ZNF345, ZNF346, ZNF350, ZNF354A,
ZNF354B, ZNF354C, ZNF362, ZNF367, ZNF37A, ZNF37BP, ZNF383, ZNF384, ZNF385A, ZNF385B, ZNF385C, ZNF385D-AS2, ZNF391, ZNF394, ZNF395, ZNF396, ZNF397, ZNF398, ZNF407, ZNF407-AS1, ZNF408, ZNF41, ZNF410, ZNF414, ZNF415,
ZNF416, ZNF417, ZNF419, ZNF420, ZNF423, ZNF425, ZNF428, ZNF430, ZNF431, ZNF432, ZNF433, ZNF433-AS1, ZNF436, ZNF436-AS1, ZNF438, ZNF44, ZNF440, ZNF441, ZNF443, ZNF444, ZNF445, ZNF446, ZNF449, ZNF45, ZNF451,
ZNF460, ZNF460-AS1, ZNF461, ZNF468, ZNF470, ZNF470-DT, ZNF471, ZNF473, ZNF48, ZNF480, ZNF484, ZNF486, ZNF487, ZNF488, ZNF490, ZNF491, ZNF492, ZNF493, ZNF496, ZNF497, ZNF500, ZNF501, ZNF503, ZNF503-AS1, ZNF503-AS2,
ZNF506, ZNF507, ZNF510, ZNF511, ZNF511-PRAP1, ZNF512, ZNF512B, ZNF513, ZNF514, ZNF516, ZNF516-AS1, ZNF517, ZNF518A, ZNF519, ZNF521, ZNF524, ZNF526, ZNF527, ZNF528, ZNF528-AS1, ZNF529, ZNF529-AS1, ZNF530, ZNF532, ZNF536,
ZNF540, ZNF541, ZNF543, ZNF544, ZNF546, ZNF547, ZNF549, ZNF550, ZNF551, ZNF552, ZNF554, ZNF555, ZNF556, ZNF557, ZNF558, ZNF559, ZNF559-ZNF177, ZNF561, ZNF561-AS1, ZNF562, ZNF563, ZNF564, ZNF565, ZNF566, ZNF566-AS1,
ZNF567, ZNF569, ZNF56P, ZNF57, ZNF570, ZNF571-AS1, ZNF572, ZNF573, ZNF574, ZNF575, ZNF576, ZNF577, ZNF579, ZNF580, ZNF581, ZNF582, ZNF582-DT, ZNF583, ZNF584, ZNF585B, ZNF586, ZNF587B, ZNF589, ZNF592, ZNF593,
ZNF594, ZNF594-DT, ZNF596, ZNF597, ZNF598, ZNF599, ZNF600, ZNF605, ZNF606, ZNF606-AS1, ZNF607, ZNF608, ZNF609, ZNF611, ZNF614, ZNF615, ZNF616, ZNF619, ZNF620, ZNF621, ZNF622, ZNF623, ZNF625, ZNF626, ZNF627,
ZNF628, ZNF629, ZNF638, ZNF639, ZNF641, ZNF644, ZNF646, ZNF649, ZNF649-AS1, ZNF652, ZNF652-AS1, ZNF653, ZNF654, ZNF655, ZNF660, ZNF664, ZNF668, ZNF669, ZNF670, ZNF670-ZNF695, ZNF671, ZNF672, ZNF674, ZNF674-AS1, ZNF675,
ZNF677, ZNF683, ZNF687, ZNF687-AS1, ZNF688, ZNF689, ZNF69, ZNF691, ZNF691-DT, ZNF692, ZNF692-DT, ZNF695, ZNF696, ZNF697, ZNF699, ZNF7, ZNF70, ZNF700, ZNF701, ZNF703, ZNF704, ZNF706, ZNF708, ZNF709, ZNF71,
ZNF710, ZNF713, ZNF714, ZNF717, ZNF718, ZNF721, ZNF724, ZNF730, ZNF732, ZNF736, ZNF74, ZNF740, ZNF746, ZNF747, ZNF747-DT, ZNF749, ZNF750, ZNF75A, ZNF75D, ZNF76, ZNF761, ZNF764, ZNF765, ZNF766, ZNF767P,
ZNF768, ZNF77, ZNF770, ZNF771, ZNF773, ZNF774, ZNF775, ZNF775-AS1, ZNF778, ZNF778-DT, ZNF780A, ZNF780B, ZNF781, ZNF782, ZNF783, ZNF784, ZNF785, ZNF786, ZNF787, ZNF789, ZNF79, ZNF790, ZNF791, ZNF792, ZNF793,
ZNF793-AS1, ZNF799, ZNF8, ZNF8-DT, ZNF8-ERVK3-1, ZNF800, ZNF805, ZNF808, ZNF81, ZNF816, ZNF816-ZNF321P, ZNF818P, ZNF821, ZNF823, ZNF827, ZNF83, ZNF830, ZNF833P, ZNF835, ZNF837, ZNF839, ZNF84, ZNF84-DT, ZNF841, ZNF843,
ZNF844, ZNF845, ZNF850, ZNF850-DT, ZNF852, ZNF853, ZNF860, ZNF862, ZNF865, ZNF875, ZNF878, ZNF879, ZNF888, ZNF891, ZNF892, ZNF92, ZNFX1, ZNG1B, ZNG1E, ZNG1F, ZNHIT1, ZNHIT2, ZNHIT3, ZNHIT6, ZNRD2,
ZNRF1, ZNRF2, ZNRF3, ZNRF3-AS1, ZP1, ZP3, ZPLD2P, ZPR1, ZRANB2, ZRANB2-DT, ZRANB3, ZRSR2, ZSCAN10, ZSCAN12, ZSCAN16, ZSCAN16-AS1, ZSCAN18, ZSCAN2, ZSCAN20, ZSCAN21, ZSCAN22, ZSCAN25, ZSCAN26, ZSCAN29, ZSCAN30,
ZSCAN31, ZSCAN32, ZSCAN5A, ZSCAN5A-AS1, ZSCAN5C, ZSCAN9, ZSWIM1, ZSWIM2, ZSWIM3, ZSWIM4, ZSWIM5, ZSWIM6, ZSWIM7, ZSWIM8, ZSWIM9, ZUP1, ZW10, ZWILCH, ZWINT, ZXDC, ZYG11B, ZYX, ZZEF1, ZZZ3
